# L-serine-phosphatidylethanolamine phosphatidyltransferase activity

Organism: Gallus gallus
Source: Gene Ontology annotations
Aspect: molecular function
Evidence codes: IEA electronic annotation; ISS sequence or structural similarity

Catalysis of the reaction: L-1-phosphatidylethanolamine + L-serine = L-1-phosphatidylserine + ethanolamine.

Genes annotated directly (2):
- PTDSS1 (phosphatidylserine synthase 1): enables, IEA; ISS
- PTDSS2 (phosphatidylserine synthase 2): enables, IEA

Identifier: GO:0106245
Parent terms: is a phosphotransferase activity, for other substituted phosphate groups
